estrogen binding (GO:0099130)
Mus musculus, miEAA, GO Annotations indirect mature

microRNAs (2):
mmu-miR-503-5p mmu-miR-760-5p
